Phenotype: muscle cell of dorsal oblique muscle 2
Species: Drosophila melanogaster
Database: FlyBase phenotype annotations (phenotypic class, or the anatomical structure affected)
Description: Any muscle cell (FBbt:00005074) that is part of some dorsal oblique muscle 2 (FBbt:00059133).
Identifier: FBbt:00110229
Synonyms: DO2 muscle cell
Parent terms: is a dorsal oblique muscle cell; part of dorsal oblique muscle 2
Child terms with annotated genes: muscle cell of prothoracic dorsal oblique muscle 2 (2); muscle cell of mesothoracic dorsal oblique muscle 2 (2); muscle cell of metathoracic dorsal oblique muscle 2 (2); muscle cell of A1-7 dorsal oblique muscle 2 (4)

Genes whose perturbation gives this phenotype (2):
- fon (fondue): fon<MB11923> (wandering third instar larval stage) PMID:27585844
- hoip (hoi-polloi): hoip<1> (embryonic stage) PMID:26293307

Further genes annotated to more specific terms (4):
- klar (klarsicht)
- Dr (Drop)
- numb (numb)
- koi (klaroid)
